Organism: Homo sapiens
Source: Enrichr library Rare Diseases GeneRIF Gene Lists
Set type: genes associated with a disease
Resource: https://www.ncbi.nlm.nih.gov/gene/about-generif

Genes (137):
- FOXP3 (forkhead box P3)
- TNF (tumor necrosis factor)
- ITLN1 (intelectin 1)
- IFNG (interferon gamma)
- SF3B1 (splicing factor 3b subunit 1)
- P2RX7 (purinergic receptor P2X 7)
- IL10 (interleukin 10)
- OAT (ornithine aminotransferase)
- MET (MET proto-oncogene, receptor tyrosine kinase)
- ATG5 (autophagy related 5)
- CLU (clusterin)
- TERT (telomerase reverse transcriptase)
- HLA-DQB1 (major histocompatibility complex, class II, DQ beta 1)
- VTN (vitronectin)
- KRAS (KRas proto-oncogene, GTPase)
- PTPN22 (protein tyrosine phosphatase non-receptor type 22)
- IRAK4 (interleukin 1 receptor associated kinase 4)
- APOE (apolipoprotein E)
- RAC1 (Rac family small GTPase 1)
- HLA-B (major histocompatibility complex, class I, B)
- BDNF (brain derived neurotrophic factor)
- FOXO3 (forkhead box O3)
- BEST1 (bestrophin 1)
- C3 (complement C3)
- CYP1B1 (cytochrome P450 family 1 subfamily B member 1)
- ADAM10 (ADAM metallopeptidase domain 10)
- CXCR4 (C-X-C motif chemokine receptor 4)
- IL6 (interleukin 6)
- MMP2 (matrix metallopeptidase 2)
- SIRT1 (sirtuin 1)
- IL23A (interleukin 23 subunit alpha)
- MMP9 (matrix metallopeptidase 9)
- ACE (angiotensin I converting enzyme)
- PON1 (paraoxonase 1)
- LOXL1 (lysyl oxidase like 1)
- AKT1 (AKT serine/threonine kinase 1)
- C2 (complement C2)
- TWIST1 (twist family bHLH transcription factor 1)
- CCR5 (C-C motif chemokine receptor 5)
- IL37 (interleukin 37)
- F2 (coagulation factor II, thrombin)
- EIF1AX (eukaryotic translation initiation factor 1A X-linked)
- CETP (cholesteryl ester transfer protein)
- TBX21 (T-box transcription factor 21)
- TLR4 (toll like receptor 4)
- MIR20A (microRNA 20a)
- VEGFA (vascular endothelial growth factor A)
- CDKN2A (cyclin dependent kinase inhibitor 2A)
- MIR182 (microRNA 182)
- TLR3 (toll like receptor 3)
- IRF8 (interferon regulatory factor 8)
- TGFB1 (transforming growth factor beta 1)
- ERAP1 (endoplasmic reticulum aminopeptidase 1)
- ITGAX (integrin subunit alpha X)
- NOTCH1 (notch receptor 1)
- PAX6 (paired box 6)
- IL33 (interleukin 33)
- TNFAIP3 (TNF alpha induced protein 3)
- IL17A (interleukin 17A)
- ITPR1 (inositol 1,4,5-trisphosphate receptor type 1)
- NRG1 (neuregulin 1)
- SLC27A4 (solute carrier family 27 member 4)
- TRAF5 (TNF receptor associated factor 5)
- CHM (CHM Rab escort protein)
- TLR2 (toll like receptor 2)
- CFH (complement factor H)
- RORC (RAR related orphan receptor C)
- STAT4 (signal transducer and activator of transcription 4)
- HTRA1 (HtrA serine peptidase 1)
- MIR155 (microRNA 155)
- CAPN5 (calpain 5)
- EPHX2 (epoxide hydrolase 2)
- ACTA2 (actin alpha 2, smooth muscle)
- VDR (vitamin D receptor)
- NOD2 (nucleotide binding oligomerization domain containing 2)
- IL22 (interleukin 22)
- HLA-DRB1 (major histocompatibility complex, class II, DR beta 1)
- MIR196A2 (microRNA 196a-2)
- NFKBIA (NFKB inhibitor alpha)
- IL27 (interleukin 27)
- MEFV (MEFV innate immunity regulator, pyrin)
- IL12RB2 (interleukin 12 receptor subunit beta 2)
- HSP90AA1 (heat shock protein 90 alpha family class A member 1)
- IL15RA (interleukin 15 receptor subunit alpha)
- CFB (complement factor B)
- MITF (melanocyte inducing transcription factor)
- PRRG4 (proline rich and Gla domain 4)
- CTLA4 (cytotoxic T-lymphocyte associated protein 4)
- SERPINF1 (serpin family F member 1)
- ARMS2 (age-related maculopathy susceptibility 2)
- SOX10 (SRY-box transcription factor 10)
- NFKB1 (nuclear factor kappa B subunit 1)
- WT1 (WT1 transcription factor)
- C5 (complement C5)
- GNA11 (G protein subunit alpha 11)
- IRAK1 (interleukin 1 receptor associated kinase 1)
- IL23R (interleukin 23 receptor)
- CFI (complement factor I)
- CAV1 (caveolin 1)
- NLRP3 (NLR family pyrin domain containing 3)
- BRAF (B-Raf proto-oncogene, serine/threonine kinase)
- ELN (elastin)
- ABCG1 (ATP binding cassette subfamily G member 1)
- IL2RA (interleukin 2 receptor subunit alpha)
- KIT (KIT proto-oncogene, receptor tyrosine kinase)
- SOCS1 (suppressor of cytokine signaling 1)
- IGF1R (insulin like growth factor 1 receptor)
- IL2 (interleukin 2)
- ENO1 (enolase 1)
- STAT3 (signal transducer and activator of transcription 3)
- MIR185 (microRNA 185)
- HLA-A (major histocompatibility complex, class I, A)
- ETS1 (ETS proto-oncogene 1, transcription factor)
- IL18 (interleukin 18)
- MIR146A (microRNA 146a)
- ABCB1 (ATP binding cassette subfamily B member 1)
- NOS3 (nitric oxide synthase 3)
- BAP1 (BRCA1 associated deubiquitinase 1)
- PRAME (PRAME nuclear receptor transcriptional regulator)
- SKIC2 (SKI2 subunit of superkiller complex)
- CYP4V2 (cytochrome P450 family 4 subfamily V member 2)
- MICA (MHC class I polypeptide-related sequence A)
- MVK (mevalonate kinase)
- CD36 (CD36 molecule (CD36 blood group))
- GNAQ (G protein subunit alpha q)
- GATA3 (GATA binding protein 3)
- SERPING1 (serpin family G member 1)
- MTHFR (methylenetetrahydrofolate reductase)
- ITGB1 (integrin subunit beta 1)
- CCR1 (C-C motif chemokine receptor 1)
- IL12B (interleukin 12B)
- JAK1 (Janus kinase 1)
- MIF (macrophage migration inhibitory factor)
- IL12A (interleukin 12A)
- PTP4A3 (protein tyrosine phosphatase 4A3)
- BCL2 (BCL2 apoptosis regulator)
- HIF1A (hypoxia inducible factor 1 subunit alpha)

Gene list: Uveal diseases
